Phenotype: chemical compound accumulation: decreased (lysine)
Species: Saccharomyces cerevisiae S288C
Database: Saccharomyces Genome Database phenotype annotations
Parent terms: is a chemical compound accumulation: decreased

Genes whose perturbation gives this phenotype (9):
- ACO2 (aconitate hydratase ACO2): null, systematic mutation set PMID:27693354
- RTG2 (Rtg2p): null, systematic mutation set PMID:27693354
- SYM1 (ethanol metabolism protein): null, classical genetics, decrease in the cytoplasmic levels of lysine PMID:36899826
- VSB1 (Vsb1p): null, classical genetics, Decrease in both vacuolar and whole-cell accumulation PMID:33704406; null, classical genetics, large reduction in the intracellular lysine content in the null mutant, with a slight reduction in t PMID:42114997; null, classical genetics, lysine (500μM), 8.5-fold reduction in in the total intracellular pool of lysine in the null mutant relative to wt af PMID:42114997
- CDC48 (AAA family ATPase CDC48): conditional, classical genetics, 0.51-fold decrease in lysine relative to wt PMID:36761826
- CSE2 (Cse2p): null, systematic mutation set PMID:27693354
- VPH1 (H(+)-transporting V0 sector ATPase subunit a): null, classical genetics, significant reduction in soluble lysine content in the null mutant PMID:42114997
- LYS14 (Lys14p): null, systematic mutation set PMID:27693354
- YPQ1 (cationic amino acid transporter): overexpression, classical genetics, large reduction in the intracellular lysine content, with a slight reduction in the vacuolar fractio PMID:42114997
